Organism: Homo sapiens
Source: Harmonizome dataset GO Biological Process Annotations 2025
Set type: biological process
Association: gene-biological process associations from curated gene annotations
Measurement: association by literature curation

Genes (18):
- PTGS1 (prostaglandin-endoperoxide synthase 1)
- PTGES3 (prostaglandin E synthase 3)
- PTGES2 (prostaglandin E synthase 2)
- PTGIS (prostaglandin I2 synthase)
- EDN1 (endothelin 1)
- PRXL2B (peroxiredoxin like 2B)
- S100A9 (S100 calcium binding protein A9)
- CD74 (CD74 molecule)
- CBR1 (carbonyl reductase 1)
- EDN2 (endothelin 2)
- PTGDS (prostaglandin D2 synthase)
- DAGLB (diacylglycerol lipase beta)
- TBXAS1 (thromboxane A synthase 1)
- PNPLA8 (patatin like domain 8, phospholipase A2)
- PTGES (prostaglandin E synthase)
- AKR1C3 (aldo-keto reductase family 1 member C3)
- PLA2G4A (phospholipase A2 group IVA)
- PTGS2 (prostaglandin-endoperoxide synthase 2)

Set: prostanoid biosynthetic process
The chemical reactions and pathways resulting in the formation of prostanoids, any compound based on or derived from the prostanoate structure. (Gene Ontology, GO_0046457)
Link: http://amigo.geneontology.org/amigo/term/GO:0046457
